Organism: Xenopus laevis
Source: Gene Ontology annotations
Aspect: molecular function
Evidence codes: ISS sequence or structural similarity

Genes annotated directly (1):
- gapvd1.S: enables, ISS

GO term: GTPase activating protein binding
Binding to a GTPase activating protein.
Identifier: GO:0032794
Synonyms: GAP binding
Parent terms: is a protein binding
